Phenotype: increased gross chromosomal rearrangement during replication fork processing
Species: Schizosaccharomyces pombe
Database: PomBase single-locus phenotype annotations
Description: A cell phenotype in which the increase in gross chromosomal rearrangements that normally results from processing arrested replication forks is enhanced, i.e. the incidence of rearrangement increases more than in wild type when an arrested fork is processed.
Identifier: FYPO:0003588
Parent terms: is a abnormal replication fork processing

Genes whose perturbation gives this phenotype (1):
- rqh1 (RecQ type DNA helicase Rqh1): rqh1delta (deletion, gel electrophoresis) PMID:23093942
